# Neural cells, Intestine

Organism: Mus musculus
Source: singleCellBase
Tissue: Intestine

Markers, PMID 32726617 (3):
Bmi1 Hopx mTert

Markers, PMID 33010250 (5):
- Oprk1 (opioid receptor, kappa 1)
- Tmem132c (transmembrane protein 132C)
- Snap25 (synaptosomal-associated protein 25)
- Elavl4 (ELAV like RNA binding protein 4)
- Brinp2 (bone morphogenic protein/retinoic acid inducible neural-specific 2)

Subtypes: Neural cells c4; Cluster 0
Papers: Cycling Stem Cells Are Radioresistant and Regenerate the Intestine | Combinatorial Transcriptional Profiling of Mouse and Human Enteric Neurons Identifies Shared and Disparate Subtypes In Situ
